Therapeutic Target Database, literature-reported target

Drugs by highest clinical status
Preclinical: BST-1005

Function: Ladsin exerts cell-scattering activity toward a wide variety of cells, including epithelial, endothelial, and fibroblastic cells. Binding to cells via a high affinity receptor, laminin is thought to mediate the attachment, migration and organization of cells into tissues during embryonic development by interacting with other extracellular matrix components.
Synonyms: Nicein subunit gamma; Large adhesive scatter factor 140 kDa subunit; Laminin5 subunit gamma; Laminin-5 subunit gamma; Laminin subunit gamma2; Laminin subunit gamma-2; Laminin B2t chain; Ladsin 140 kDa subunit; LAMNB2; LAMB2T; Kalinin/nicein/epiligrin 100 kDa subunit; Kalinin subunit gamma; Epiligrin subunit gamma; Cellscattering factor 140 kDa subunit; Cell-scattering factor 140 kDa subunit; CSF 140 kDa subunit
Gene: LAMC2
Target: Laminin gamma-2 subunit (LAMC2)
